Organism: Saccharomyces cerevisiae
Source: YeastEnrichr library GO Cellular Component 2018
Set type: genes annotated to a Gene Ontology cellular component

Genes (11):
PSF1, MCM2, MCM5, PSF2, PSF3, MCM6, CDC45, MCM4, MCM3, SLD5, MCM7

Gene set: CMG complex (GO:0071162)
